Organism: Homo sapiens
Source: Harmonizome dataset DisGeNET Gene-Disease Associations
Set type: disease
Association: gene-disease associations curated from genetic association studies
Measurement: genetic association by data aggregation from genome-wide association and other genetic association studies

Genes (60):
- ABCB1 (ATP binding cassette subfamily B member 1)
- ACCS (1-aminocyclopropane-1-carboxylate synthase homolog (inactive))
- ACSS2 (acyl-CoA synthetase short chain family member 2)
- ALDH1A1 (aldehyde dehydrogenase 1 family member A1)
- ARID1A (AT-rich interaction domain 1A)
- ASS1 (argininosuccinate synthase 1)
- BCL2 (BCL2 apoptosis regulator)
- BTK (Bruton tyrosine kinase)
- CAPZB (capping actin protein of muscle Z-line subunit beta)
- CCK (cholecystokinin)
- CCND1 (cyclin D1)
- CD109 (CD109 molecule)
- CD34 (CD34 molecule)
- CD99 (CD99 molecule (Xg blood group))
- CHPT1 (choline phosphotransferase 1)
- CIC (capicua transcriptional repressor)
- CSF2 (colony stimulating factor 2)
- DHDDS (dehydrodolichyl diphosphate synthase subunit)
- EGFR (epidermal growth factor receptor)
- ERG (ETS transcription factor ERG)
- EWSR1 (EWS RNA binding protein 1)
- EZH2 (enhancer of zeste 2 polycomb repressive complex 2 subunit)
- FAS (Fas cell surface death receptor)
- FASLG (Fas ligand)
- FLI1 (Fli-1 proto-oncogene, ETS transcription factor)
- FLII (FLII actin remodeling protein)
- FN1 (fibronectin 1)
- FOSB (FosB proto-oncogene, AP-1 transcription factor subunit)
- FXYD5 (FXYD domain containing ion transport regulator 5)
- GLI1 (GLI family zinc finger 1)
- GPC3 (glypican 3)
- GSTP1 (glutathione S-transferase pi 1)
- HDAC9 (histone deacetylase 9)
- HGF (hepatocyte growth factor)
- HMGA2 (high mobility group AT-hook 2)
- IFNG (interferon gamma)
- IL2 (interleukin 2)
- MAML3 (mastermind like transcriptional coactivator 3)
- MCL1 (MCL1 apoptosis regulator, BCL2 family member)
- MIB1 (MIB E3 ubiquitin protein ligase 1)
- MKI67 (marker of proliferation Ki-67)
- MMP2 (matrix metallopeptidase 2)
- NF1 (neurofibromin 1)
- NT5E (5'-nucleotidase ecto)
- PAX3 (paired box 3)
- PIK3CA (phosphatidylinositol-4,5-bisphosphate 3-kinase catalytic subunit alpha)
- PLA2G15 (phospholipase A2 group XV)
- PRAME (PRAME nuclear receptor transcriptional regulator)
- PTEN (phosphatase and tensin homolog)
- REN (renin)
- SMARCA1 (SNF2 related chromatin remodeling ATPase 1)
- SMARCA4 (SWI/SNF related BAF chromatin remodeling complex subunit ATPase 4)
- SMARCB1 (SWI/SNF related BAF chromatin remodeling complex subunit B1)
- SOX2 (SRY-box transcription factor 2)
- TGFB1 (transforming growth factor beta 1)
- TGFBR2 (transforming growth factor beta receptor 2)
- TNF (tumor necrosis factor)
- TP53 (tumor protein p53)
- TWIST1 (twist family bHLH transcription factor 1)
- VIM (vimentin)

Set: Sarcoma, Epithelioid
Link: https://www.disgenet.org/browser/0/1/0/C0205944
